Nijmegen breakage syndrome
Rattus norvegicus, Alliance of Genome Resources disease annotations

A syndrome characterized by chromosomal instability, microcephaly, growth retardation, immunodeficiency, cellular hypersensitivity to X-rays, and predisposition to cancer that has material basis in homozygous or compound heterozygous mutation in NBN on chromosome 8q21.3.

Identifier: DOID:7400
Synonyms: ataxia-telangiectasia variant 1; ataxia-telangiectasia variant V1; At-V1; autosomal recessive nonsyndromal microcephaly with normal intelligence; Berlin Breakage Syndrome; Immunodeficiency, Microcephaly, And Chromosomal Instability
Parent terms: is a autosomal recessive disease; is a syndrome; is a DNA Repair-Deficiency Disorders
Evidence codes: IEA electronic annotation

Associated genes (1):
- Nbn (nibrin): implicated via orthology, IEA based on NBN (Hsa), Nbn (Mmu)
